hypoglossal nerve morphogenesis (GO:0021618)
Mus musculus, miEAA, GO Annotations indirect mature

microRNAs (22):
- mmu-miR-105
- mmu-miR-129-1-3p
- mmu-miR-129-2-3p
- mmu-miR-150-5p
- mmu-miR-1896
- mmu-miR-1971
- mmu-miR-1981-5p
- mmu-miR-291a-3p
- mmu-miR-294-3p
- mmu-miR-295-3p
- mmu-miR-301b-3p
- mmu-miR-302a-3p
- mmu-miR-302b-3p
- mmu-miR-302d-3p
- mmu-miR-3064-5p
- mmu-miR-3083-5p
- mmu-miR-3085-3p
- mmu-miR-30e-5p
- mmu-miR-3110-5p
- mmu-miR-3473b
- mmu-miR-5125
- mmu-miR-5127
